Organism: Homo sapiens
Source: CellMarker 2.0
Tissue: Dental pulp
Condition: normal

Marker genes (16):
- ALCAM (activated leukocyte cell adhesion molecule): reported as CD166; experiment (PMID 23228254, 24748292, 26166508)
- CD34 (CD34 molecule): experiment (PMID 21227403)
- CD44 (CD44 molecule (IN blood group)): experiment (PMID 24748292)
- ENG (endoglin): experiment (PMID 23228254, 24748292, 26166508, 26334535)
- ITGB1 (integrin subunit beta 1): reported as CD29; experiment (PMID 23228254)
- MCAM (melanoma cell adhesion molecule): reported as CD146; experiment (PMID 21227403, 24748292)
- NANOG (Nanog homeobox): experiment (PMID 29635697)
- Nestin: experiment (PMID 20976265)
- NT5E (5'-nucleotidase ecto): reported as CD73; experiment (PMID 23228254, 24748292, 26166508)
- Nucleostemin: experiment (PMID 20976265)
- POU5F1 (POU class 5 homeobox 1): experiment (PMID 29635697)
- PTPRC (protein tyrosine phosphatase receptor type C): reported as CD45; experiment (PMID 21227403)
- SOX2 (SRY-box transcription factor 2): experiment (PMID 20976265, 29635697)
- STRO-1: experiment (PMID 21227403, 24748292, 26166508)
- THY1 (Thy-1 cell surface antigen): reported as CD90; experiment (PMID 23228254, 24748292, 26166508)
- Vimentin: experiment (PMID 24748292)

Cell type: Stem cell, Dental pulp
Cell Ontology: CL:0000034
Papers: Telomere attrition occurs during ex vivo expansion of human dental pulp stem cells. Journal of biomedicine & biotechnology 2010 (PMID 20976265) | Comparative analysis of in vitro osteo/odontogenic differentiation potential of human dental pulp stem cells (DPSCs) and stem cells from the apical papilla (SCAP). Archives of oral biology 2011 (PMID 21227403) | Isolation and characterization of dental pulp stem cells from a patient with Papillon-Lefevre syndrome. Journal of endodontics 2012 (PMID 23228254) | Characterization of stem cells from the pulp of unerupted third molar tooth. Indian journal of dental research : official publication of Indian Society for Dental Research 2014 (PMID 24748292) | [Exploring the stem cell surface markers expressed in human dental pulp stem cells]. Shanghai kou qiang yi xue = Shanghai journal of stomatology 2015 (PMID 26166508) | Epidermal growth factor enhances osteogenic differentiation of dental pulp stem cells in vitro. Head & face medicine 2015 (PMID 26334535) | 2,3,5,4'-Tetrahydroxystilbene-2-O-beta-glucoside potentiates self-renewal of human dental pulp stem cells via the AMPK/ERK/SIRT1 axis. International endodontic journal 2018 (PMID 29635697)
